GO term: endoplasmic reticulum exit site
Species: Sus scrofa
Database: Gene Ontology annotations
Description: An endoplasmic reticulum part at which COPII-coated vesicles are produced.
Identifier: GO:0070971
Synonyms: ER exit site; transitional ER
Parent terms: is a cellular anatomical structure; part of endoplasmic reticulum
Aspect: cellular component
Evidence codes: IBA biological aspect of ancestor; IEA electronic annotation; ISS sequence or structural similarity

Genes annotated directly (4):
- PREB (prolactin regulatory element binding): is active in, IEA
- SAR1A (secretion associated Ras related GTPase 1A): is active in, ISS; IBA; IEA
- SAR1B (secretion associated Ras related GTPase 1B): is active in, ISS; IBA; IEA
- SURF4 (surfeit 4): is active in, IEA

Genes annotated directly: is active in, IBA (7):
- MIA2 (MIA SH3 domain ER export factor 2)
- SEC23A (SEC23 homolog A, COPII coat complex component)
- SEC23B (SEC23 homolog B, COPII coat complex component)
- SEC24A (SEC24 homolog A, COPII coat complex component)
- SEC24B (SEC24 homolog B, COPII coat complex component)
- SEC24C (SEC24 homolog C, COPII coat complex component)
- SEC24D (SEC24 homolog D, COPII coat complex component)

Genes annotated directly: is active in, IBA | located in, IEA (4):
- MIA3 (MIA SH3 domain ER export factor 3)
- SEC16A (SEC16 homolog A, endoplasmic reticulum export factor)
- SEC16B (SEC16 homolog B, endoplasmic reticulum export factor)
- SEC31A (SEC31 homolog A, COPII coat complex component)

Genes annotated directly: located in, IEA (4):
- APOB (apolipoprotein B)
- PLPP3 (phospholipid phosphatase 3)
- TMED5 (transmembrane p24 trafficking protein 5)
- LRRK2 (leucine rich repeat kinase 2)
